Organism: Bos taurus
Source: Gene Ontology annotations
Aspect: molecular function
Evidence codes: IBA biological aspect of ancestor; IDA direct assay; IEA electronic annotation

Genes annotated directly (3):
- ADRA1A (adrenoceptor alpha 1A): enables, IDA PMID:1334487; IEA; IBA
- ADRA1B (adrenoceptor alpha 1B): enables, IEA; IBA
- ADRA1D (adrenoceptor alpha 1D): enables, IEA; IBA

GO term: alpha1-adrenergic receptor activity
Combining with epinephrine or norepinephrine to initiate a change in cell activity via activation of a G protein, with pharmacological characteristics of alpha1-adrenergic receptors; the activity involves transmitting the signal to the Gq alpha subunit of a heterotrimeric G protein.
Identifier: GO:0004937
Synonyms: alpha1 adrenoceptor
Parent terms: is a alpha-adrenergic receptor activity
